Organism: Schizosaccharomyces pombe
Source: Gene Ontology annotations
Aspect: biological process
Evidence codes: IBA biological aspect of ancestor; IEA electronic annotation; NAS non-traceable author statement

Genes annotated directly (4):
- clc1 (clathrin light chain Clc1): involved in, NAS PMID:40645175
- end4 (clathrin adaptor End4): involved in, IBA
- chc1 (clathrin heavy chain Chc1): involved in, NAS PMID:40645175
- yap18 (ENTH/VHS domain protein): involved in, IEA

Complexes and other annotated entities (1):
- Clathrin complex: involved in, NAS PMID:40645175

GO term: clathrin coat assembly
The process that results in the assembly of clathrin triskelia into the ordered structure known as a clathrin cage.
Identifier: GO:0048268
Synonyms: clathrin cage assembly
Parent terms: is a protein-containing complex assembly
